3-(dimethylamino)-1-(4-hexylphenyl)propan-1-one
Homo sapiens, DSigDB

Evidence: PubChem bioassay activity

Targets (2):
- THRB (thyroid hormone receptor beta): Potency 15.8489 uM
- VDR (vitamin D receptor): Potency 31.6228 uM
